Set: Sideroblastic anemia acquired
Species: Homo sapiens
Database: Enrichr library Rare Diseases AutoRIF ARCHS4 Predictions
Set type: genes associated with a disease
Resource: https://amp.pharm.mssm.edu/geneshot/

Genes (200):
G6PC1, HAAO, F2, AOX1, C4A, ASGR1, MST1P2, CREG1, BCL2L1, FCN2, TF, C4B, RAB3IL1, ABCB4, FBXO7, AGXT, POR, STAT5A, ABCB11, GUCD1, SLC66A2, CPN2, SEPHS2, CYP2C8, SLC43A3,
SAA4, ANK1, CERS2, VTN, ALB, CYP8B1, F9, HP, F11, ACSM5, FGL1, APOH, MTND4P20, ACOX2, SLC38A3, ADI1, CYP2E1, HGD, C2, HPX, CFHR3, SERPINA4, AMDHD1, HMBS, F7,
TAL1, CFHR4, EIF2AK1, CYP2C9, CYP4A11, SEC16B, TESC, SLCO1B1, RP5-966M1.6, CFHR5, CYP4A22, C3P1, HPR, HPN, MPP1, ORM1, TMPRSS6, PLGLB2, ADH6, MAT1A, SLC17A9, DPYS, APOC1, IGFALS, CPB2,
FURIN, ALAD, TSPO2, FGB, SERPINF2, TMBIM1, BHMT2, HAO1, ABCG8, ACAA1, UGT2B4, SERPIND1, FMO5, C4BPA, TALDO1, APOA5, SLC25A47, ITIH1, AFM, SDS, STK40, FGA, ALDH4A1, C8B, MBL2,
CYP4F3, NUCB1, ITIH2, PPIF, CEBPB, SHMT1, GNA15, SLC43A1, SLC39A14, C6, SLC22A1, AHSG, CYP2D6, SLC22A7, AGT, HGFAC, MST1, ACSM2A, ABCC6, UGT2B7, PKLR, NPL, FAH, ASGR2, UROC1,
CAT, OSGIN1, PCK2, ASL, TAT, FTCD, ITIH3, AMBP, ANGPTL3, APOC2, PROC, LPIN2, GLYCTK, APOM, GYPC, PAH, ACSM2B, SLC27A2, F12, ADH1A, BLVRB, ORM2, FGG, UGT2B10, TNIP1,
ATF5, GCKR, TRIM10, ERMAP, PLG, APCS, APOF, NCOA4, PIM1, AKR1C4, EPB42, C1RL, CFHR2, CFB, SNTB1, HPD, ARG1, C8A, CFH, SERPINC1, GYS2, NR1I2, TDO2, GK, SLC2A2,
ADH4, PRODH2, TFR2, WDR81, KNG1, STOM, ANG, APOC4-APOC2, GMPR, PGLYRP2, ITIH4, SERPINA1, F5, RILP, INHBC, KLF1, UGT1A4, NINJ1, OSBP2, LRG1, MAP2K3, C5, ACSL1, HSD17B6, NFE2
